# methylthioribulose 1-phosphate dehydratase activity

Organism: Gallus gallus
Source: Gene Ontology annotations
Aspect: molecular function
Evidence codes: IBA biological aspect of ancestor; IEA electronic annotation; ISS sequence or structural similarity

Catalysis of the reaction: S-methyl-5-thio-D-ribulose 1-phosphate = 5-(methylthio)-2,3-dioxopentyl phosphate + H2O.

Genes annotated directly (1):
- APIP (APAF1 interacting protein): enables, IEA; ISS; IBA

Identifier: GO:0046570
Synonyms: 5-methylthioribulose-1-phosphate 4-dehydratase activity; methylthioribulose-1-phosphate dehydratase activity; S-methyl-5-thio-D-ribulose-1-phosphate hydro-lyase activity; S-methyl-5-thio-D-ribulose-1-phosphate hydro-lyase[5-(methylthio)-2,3-dioxopentyl-phosphate-forming]
Parent terms: is a hydro-lyase activity
